Gene list: BL70
Species: Homo sapiens
Database: Harmonizome dataset DepMap CRISPR Gene Dependency
Description: Burkitt Lymphoma cell line (Cancer Dependency Map)
Link: https://depmap.org/portal/cell_line/ACH-000402
Set type: cell line
Association: gene-cell line associations by sensitivity of cell line to gene knockdown
Measurement: relative cell proliferation

Genes (845):
KLK12, GXYLT2, KLK5, TSPAN18, PRUNE2, PLOD3, GIPR, PRRG1, ICAM4, NPC2, MYBPC1, CYP20A1, TGIF2LX, GUCY2C, B4GALT1, ARMC9, ADI1, RFX2, SLC34A1, MAMSTR, IKBIP, POMT1, STMN3, HBD, BBIP1,
TMEM164, PRRX2, PI4K2B, THBD, CYB561A3, B3GNT8, CASS4, FASLG, PNP, TMC2, CCDC24, CHST3, BEAN1, TMIGD3, AKAP7, ZNF841, A4GALT, CNTN4, C7orf33, CD79B, SLC2A10, ICOSLG, REXO4, CDHR5, ANTKMT,
WDR81, ASB9, SLC6A1, RASSF1, SERPINB13, FGF6, HMGCL, PCOLCE, DPYSL4, EIF2AK3, ZC2HC1C, OR1J2, SCNN1A, PLD1, EMILIN3, APOBEC3G, KLHDC1, OPTC, OR8D4, LAMC2, PIDD1, MBD6, SLC26A1, ANKRD34A, CABLES1,
TM4SF1, LCP1, OR6B2, TBC1D14, ZPBP2, PTH1R, NOX4, CABP2, ARX, CHST15, OPRM1, SLC25A43, YBX2, EMP3, DACT3, KCTD15, TPD52, SYT7, PYHIN1, TAC4, PEX7, ALOX5AP, ABLIM3, BRINP2, CCDC83,
GNPTG, CDKL1, GLYATL3, STXBP5L, HOXB13, LETM2, PLA2G6, S100A4, PPM1M, FAR1, CMTM6, PROK1, DNAJC6, SLC43A3, UBXN6, SLC68A1, PAX5, NCOA5, IMMP1L, TUBAL3, RGCC, SRSF12, KCNJ4, SERTAD1, QPRT,
GALNT12, GNAI2, MCF2L2, ADIPOR2, LRRC8B, OR51A4, TRIM41, CLU, CCDC177, RRAS, MTUS1, SAP25, HDGFL3, HYI, KCNJ14, SLC23A2, TNFRSF14, OR51E1, HTR5A, SCML2, MEF2B, FCGRT, CEP19, BCL6, SPRED3,
AXDND1, MUC16, STAR, RPUSD2, RBFOX1, AFF2, GIPC3, CDK2AP2, NCKAP1L, TAS2R41, CD68, NCLN, RNASEH1, WDR19, DPYSL5, SPAG16, KCNK15, PLA2G4B, SAMD15, UBAC2, ALDH1A3, SENP1, RIN3, NIPAL4, PLSCR2,
IL24, TCL1B, APOF, TMEM39B, ZNF619, ZNF696, EIF4A2, OR1L3, TEX44, ZNF541, OLFML2B, R3HDM4, HSDL1, EXPH5, CCR6, COL20A1, LIPG, KCNA7, UNC5B, MARCHF10, PPP1R42, NR0B1, SPESP1, R3HDML, GPA33,
CD320, MIER3, KRT76, CSPG4, CLEC4E, ZNF165, C2, LPAR4, KDM6B, SCAMP2, TSTD1, PRPF40B, CST5, CD19, CUL9, CALHM2, M1AP, LRRC75B, INAVA, EBF1, PIGG, SHISA7, CHD5, RBMS2, FBLN2,
MYEOV, GABPB2, TTC39A, GNPAT, VPREB3, DHRS4, FRMD7, GALNT4, COQ3, CSNK1G2, SRXN1, PASK, FLNB, DAB2, SCN4B, TEX11, GSTM3, OBI1, NOVA2, NFE2, HSPBP1, FAM167B, PPL, EPB42, LINGO3,
HDAC1, LEPR, C17orf107, WDR5B, SLC39A4, CYP4Z1, GAPDHS, FLVCR1, TNS1, ITM2A, CCNT1, ACADVL, HMBS, LMBR1L, CAPN9, HYAL4, DPPA4, CDRT15L2, KREMEN2, DRC12, TBXAS1, SMIM1, IFITM10, ULBP2, RERG,
ANKRD54, NKX2-4, TMBIM1, PLBD2, CRP, OVOL1, LRRC61, WWC2, MMRN2, DEFB129, OR51M1, TMEM143, OR2S2, EYA2, SOCS6, STC2, SGSM3, MATN3, LGALS4, ARL5C, USP50, VAMP2, RNASE10, TMEM132D, AGRN,
TRAPPC10, P4HTM, MSX1, ANKRD27, VTCN1, MXRA5, MT3, IL18, KIAA1549, ZDHHC18, DACT2, PHLPP1, TRIM22, ACSL6, CD3D, MYO1G, HLA-F, CYB5R2, ADHFE1, TRNP1, UQCC4, CCDC71L, OR2V2, ETFDH, MTFR1,
APOBEC3C, LDLRAD2, APOE, ELFN1, ADGRL3, ESM1, AP3B2, ALDH4A1, CLBA1, SYNPO2L, ALDH5A1, PTCRA, SRARP, CRADD, GPX2, C5orf15, NCR3LG1, FOLH1, TNFRSF18, CHGB, ZNF311, VGF, PLS1, RTP2, DEFB135,
SAYSD1, DUOX2, GRK7, DAGLA, ELF1, NECAB2, RET, RBM5, MIEN1, RABAC1, SLFN12L, ZNF17, FGD6, OR14A16, BCL2L12, PEG10, KCTD8, SEPTIN10, TMEM121B, SCLY, HOXC10, TMEM196, DRD2, INO80D, EEA1,
CEMP1, CFC1B, NAAA, SPRED2, BGLAP, N4BP3, YPEL3, SUGP2, SUCLG1, LEFTY2, AP1S3, CCNJ, INPPL1, SH2D2A, LSR, EPCAM, OR6B1, IRF4, YWHAG, TPH2, SLFN11, GTF2H5, ALPI, C1orf56, PLD2,
GJC3, ERF, NICOL1, WNT9B, TUSC3, SLC25A1, ABCC4, MYH2, MOAP1, SNAI3, COL4A6, PTK7, NCAN, ZNF500, LHFPL5, EFNA1, PKN3, GRIN2B, ZBTB21, COL16A1, SDCBP2, EPC1, TMEM230, KDR, PHLDB1,
LAMA4, RDH5, DAG1, PDGFD, SH3GL1, UBE2J2, SEMA3F, NOSTRIN, FAIM, ZC3H7B, IL31, ITCH, SLC9A3, RSPO4, TSPAN16, SHC4, SLC35F2, PSPC1, SMAD9, CHSY1, CAPN1, TTC19, MPP1, CLK1, SGSH,
HLA-DOB, HELB, UMODL1, SLC2A4, GZMA, KCNK12, DENND4A, ZNF408, DMBT1, RETREG1, MAVS, PDZD7, NR1I3, ZNF580, WDR86, ZNF329, CRACDL, ERRFI1, UCN, ACTR3B, CCDC63, ZDHHC20, GPCPD1, C1QTNF8, PCDHGA1,
NUDT3, CDCP2, LRP8, OR5K4, GKN1, HOXB8, AKAP12, SLC6A16, D2HGDH, EPHB6, PHF7, CCNL2, NTN1, QSOX1, ARHGAP36, CCDC85B, MAGEC3, GSTK1, FAXC, PARD6G, FAM120B, TUBA3C, GPR31, TMEM145, GNAZ,
FANK1, ZFP62, PBX2, DDI2, TECR, KCNN2, B3GALNT2, LRRC8E, CHRND, CD300C, VLDLR, CYB561, SSNA1, SMYD4, CFAP46, SLC6A18, CDH1, HSD17B6, GRTP1, CPB2, CORO1B, HSPH1, KRTAP19-7, C19orf81, IFT81,
PML, MBNL1, HCN4, LYRM2, SDHAF1, HMGN1, CCDC38, CCDC112, MALT1, TMEM220, VSTM1, HDHD3, GSTM4, PLOD1, FBXW4, NOL4L, TMEM50A, ADGRG1, INF2, PDGFRL, SMG8, CXCL2, FIBIN, ACSL4, OTUB1,
RNF207, TMEM92, SDS, SLC37A2, EFNA3, AK2, DRC7, CLN3, TMEM80, PNMT, FAM241B, NUDT1, GARIN3, HOXA5, RABL2B, ALPL, TDRD5, MT1X, CLDN2, CES3, HES1, MZT2B, MICOS13, NEK6, MPP4,
FGD4, NUDT7, PRR23B, SLC5A7, TBX20, WDR20, ZNF579, DEFA4, ALDH16A1, SLC5A10, RHOD, APP, MASP1, POLB, MGAT1, H3C4, HPRT1, SFN, PIEZO1, CDR2L, KAZN, FNDC9, PACS1, FYB2, FRMPD1,
EEF1AKMT4, SEC24B, KRTAP22-1, IFT80, OR6N1, SLC9C1, TAGLN, GPRC6A, NUDT14, KDM4C, MLH3, ARL15, HECTD2, DDX53, INHBC, RANGRF, SHE, HSD17B2, FAM174A, USH1C, SH3BP1, MT1G, AS3MT, PAK6, OR51D1,
APBB1IP, PYM1, BTBD7, POU2AF1, RHCG, CA6, MYL10, IFRD2, RAB21, ACY3, GIGYF1, CD93, GPR135, MFSD12, COL4A1, P3H1, CPXM1, DOCK2, IRF9, CD1B, ADGRV1, STEAP4, LYSMD2, PMFBP1, USF1,
BAHD1, CACNB3, HARBI1, SCARF1, TACR2, GPR87, STXBP2, SHD, OR4D1, CRYBB1, HSPB1, TGFA, PIK3CD, MEX3B, KIAA0319, KCTD17, NUDT19, KISS1R, LAMB3, GPR15LG, ITSN2, OR5AN1, SLC1A5, ARF6, CLDND1,
U2AF1L4, FAM131A, MSTN, TRAF1, AKAP9, UCP1, PCDHGA7, COL15A1, CEP72, UGGT1, H2BC1, CPS1, PMM2, TMEM239, ZNF610, OR2J3, CORO6, HEXB, ROM1, PTPRF, ATE1, PLAC9, DNAAF4, GOT2, SNX31,
PBX4, EPOR, ERLIN1, VIPAS39, ZSWIM7, TMUB1, HTRA2, SRR, SOX15, COL8A2, PACSIN1, ZSCAN22, NQO1, ATP1B3, SUCLA2, MRGPRX4, C6, SMAD7, S1PR5, GRIN2A, PDE2A, GPR132, CNOT11, TRIM47, LTBP1,
SETD2, FABP4, SYT6, FSD1L, VCPKMT, PCCA, OR7G2, FEV, SFMBT2, CDK5, NPC1L1, ZNRD2, RAB25, TAF4B, HP1BP3, WNT7A, ARHGEF18, UGT3A1, KRT83, VASH2, PTMS, GSPT2, SAP30, FRMPD2, PCDHGB3,
CD86, B4GALT3, PPFIBP2, OR1N2, ERICH1, MIA, OR8B3, ZNF648, TCTN2, ZNF862, HOXB7, ATP7A, MAPK3, ROCK1, C16orf86, POLM, CMC2, SH3BGR, COL9A2, SELENOI, NOL3, FAM228A, PRPH2, HAS2, KIF21B,
TCF24, WFDC10B, CERS2, LEPROT, NISCH, MAPKAPK3, ZNF624, FEZ1, CSTL1, CALML4, MLXIPL, HAPLN4, GGT6, NKAIN4, GSTP1, BDKRB1, SLC20A1, GABRR1, NECTIN1, PLK3, TNFSF15, MEA1, HNRNPA1L2, PRTG, LOC391003,
BLNK, SPINT1, FAM111B, ZDHHC1, DEFB112, PCDHGB4, CXCL14, CD274, SPINK6, ZRANB2, ATP5IF1, SAV1, CX3CL1, OR5M10, MEX3A, SLC33A2, TECTA, SLC26A5, RELCH, RTBDN, EML5, SIGLEC8, ZNF707, RADX, LSMEM2,
HUNK, PDSS1, CD81, SLC1A6, KPTN, ARHGEF38, KRCC1, CARS2, TEPSIN, SLC4A9, KNSTRN, METTL25, GGACT, TENM4, SCG5, ABLIM1, CAMKMT, RTP4, TTC36, EFCAB3
